Organism: Schizosaccharomyces pombe
Source: Gene Ontology annotations
Aspect: molecular function
Evidence codes: IBA biological aspect of ancestor; IEA electronic annotation

Genes annotated directly (2):
- mpg1: enables, IEA; IBA
- mpg2: enables, IEA

GO term: mannose-1-phosphate guanylyltransferase (GTP) activity
Catalysis of the reaction: alpha-D-mannose 1-phosphate + GTP = diphosphate + GDP-alpha-D-mannose.
Identifier: GO:0004475
Synonyms: GTP:mannose-1-phosphate guanylyltransferase activity
Parent terms: is a guanylyltransferase activity
